Organism: Mus musculus
Source: Mouse Genome Informatics, Mammalian Phenotype annotations of single-gene genotypes

Genes whose perturbation gives this phenotype (3):
- Mmp7 (matrix metallopeptidase 7): Mmp7<tm1Lmm>/Mmp7<tm1Lmm> PMID:16769909
- Nkx2-5 (NK2 homeobox 5): Nkx2-5<tm2.1Mwc>/Nkx2-5<+> PMID:28352650
- Rbm20 (RNA binding motif protein 20): Rbm20<em3Wguo>/Rbm20<em3Wguo> PMID:35041844; Rbm20<em3Wguo>/Rbm20<+> PMID:35041844

Further genes annotated to more specific terms (61):
- Bcan (brevican)
- Cacna1d (calcium channel, voltage-dependent, L type, alpha 1D subunit)
- Cbl (Cbl proto-oncogene)
- Cldn12 (claudin 12)
- Cldn19 (claudin 19)
- Cyp4b1 (cytochrome P450, family 4, subfamily b, polypeptide 1)
- Dennd5b (DENN domain containing 5B)
- Dmpk (dystrophia myotonica-protein kinase)
- Dnaaf1 (dynein, axonemal assembly factor 1)
- Drc11 (dynein regulatory complex subunit 11)
- Egfr (epidermal growth factor receptor)
- Elmod1 (ELMO/CED-12 domain containing 1)
- Elovl5 (ELOVL fatty acid elongase 5)
- Emd (emerin)
- Eml4 (echinoderm microtubule associated protein like 4)
- Epha3 (Eph receptor A3)
- Eral1 (Era like 12S mitochondrial rRNA chaperone 1)
- Eya3 (EYA transcriptional coactivator and phosphatase 3)
- Fnip1 (folliculin interacting protein 1)
- Gipc3 (GIPC PDZ domain containing family, member 3)
- Gja1 (gap junction protein, alpha 1)
- Gja5 (gap junction protein, alpha 5)
- Gjd3 (gap junction protein, delta 3)
- Gnl1 (guanine nucleotide binding protein-like 1)
- Gpalpp1 (GPALPP motifs containing 1)
- Gpbp1 (GC-rich promoter binding protein 1)
- Gpr150 (G protein-coupled receptor 150)
- Gsk3b (glycogen synthase kinase 3 beta)
- Gxylt1 (glucoside xylosyltransferase 1)
- Hadhb (hydroxyacyl-CoA dehydrogenase trifunctional multienzyme complex subunit beta)
- Hnrnpa1 (heterogeneous nuclear ribonucleoprotein A1)
- Ighmbp2 (immunoglobulin mu DNA binding protein 2)
- Il2ra (interleukin 2 receptor, alpha chain)
- Kcnq1 (potassium voltage-gated channel, subfamily Q, member 1)
- Kel (Kell metallo-endopeptidase)
- Lamp2 (lysosomal-associated membrane protein 2)
- Lemd2 (LEM domain containing 2)
- Lmna (lamin A)
- Mir208a (microRNA 208a)
- Mrgprd (MAS-related GPR, member D)
- Myo6 (myosin VI)
- Pigq (phosphatidylinositol glycan anchor biosynthesis, class Q)
- Rab33b (RAB33B, member RAS oncogene family)
- Rgs2 (regulator of G-protein signaling 2)
- Scn5a (sodium channel, voltage-gated, type V, alpha)
- Sdk1 (sidekick cell adhesion molecule 1)
- Shmt2 (serine hydroxymethyltransferase 2 (mitochondrial))
- Snca (synuclein, alpha)
- Sorbs2 (sorbin and SH3 domain containing 2)
- Srsf5 (serine and arginine-rich splicing factor 5)
- Syne1 (spectrin repeat containing, nuclear envelope 1)
- Synpo2 (synaptopodin 2)
- Tbx3 (T-box 3)
- Tbx5 (T-box 5)
- Tmco5a (transmembrane and coiled-coil domains 5A)
- Tmem256 (transmembrane protein 256)
- Trdmt1 (tRNA aspartic acid methyltransferase 1)
- Usp53 (ubiquitin specific peptidase 53)
- Vegfb (vascular endothelial growth factor B)
- Xirp2 (xin actin-binding repeat containing 2)
- Zdhhc5 (zinc finger, DHHC domain containing 5)

Phenotype: abnormal PR interval
anomaly in the length of time between the beginning of atrial depolarization and the beginning of ventricular depolarization, measured by the interval from the beginning of the P wave to the beginning of the QRS complex
Identifier: MP:0003901
Parent terms: is a abnormal atrioventricular node conduction; is a abnormal heart electrocardiography waveform feature
Child terms with annotated genes: prolonged PR interval (42); shortened PR interval (22); absent PR interval (1)
